# regulation of viral release from host cell

Organism: Homo sapiens
Source: Harmonizome dataset GO Biological Process Annotations
Set type: biological process
Association: gene-biological process associations from curated gene annotations
Measurement: association by literature curation

Any process that modulates the frequency, rate or extent of viral release from host cell. (Gene Ontology, GO_1902186)

Genes (28):
TRIM8, VPS4A, DDB1, PC, TRIM31, CHMP2A, TRIM13, TRIM56, VAPA, CHMP4C, TRIM27, TRIM5, CHMP2B, VPS37B, TRIM15, TRIM26, TRIM25, VPS4B, MID2, TRIM11, TRIM28, TRIM35, TRIM21, PML, CHMP4B,
TSG101, TRIM62, TRIM32

Link: http://amigo.geneontology.org/amigo/term/GO:1902186
